Organism: Mus musculus
Source: CellMarker 2.0
Tissue: Fetal kidney
Condition: normal

Marker genes (3):
- Cdh6 (cadherin 6): experiment (PMID 30789893)
- Hnf1a (HNF1 homeobox A): experiment (PMID 30789893)
- Amn (amnionless): experiment (PMID 30789893)

Cell type: Proximal segment cell, Fetal kidney
Papers: Single-cell transcriptomics reveals gene expression dynamics of human fetal kidney development. PLoS biology 2019 (PMID 30789893)
